Organism: Homo sapiens
Source: ChEA3 tissue library, lung
Content: genes co-expressed with the factor in samples of this tissue

Co-expressed genes (300):
CLMP, DSEL, TMEM35A, TWSG1, DDR2, PCDH18, RBFOX2, FBN1, PDGFRA, SEPTIN11, GPX8, LTBP1, LPAR1, LRRC17, DRP2, MCC, PCDHGA7, PCOLCE, LOXL1, MAP1A, CTTNBP2, HS6ST1, FRMD6, PCDHGB3, PDE5A,
PARVA, SACS, RTL8C, MXRA8, FAM114A1, ANO4, PCDHGB4, MAP4K4, EFEMP2, TMEM263, COL16A1, MMP14, PPM1AP1, TRAM2, ZMAT3, DKK3, ANTXR2, GPR176, PCDHGB5, TCEAL7, MAGED4B, GLT8D2, FAP, ADGRA2, HOMER3,
GPSM1, ECM1, SNCAIP, WNT5A, TSHZ3, NID2, FBLIM1, COL13A1, TCF12, HGF, HTRA1, PCDHGC5, P4HA2, CD248, TPST1, EXT1, EMILIN1, MYLK, MARVELD1, EXTL2, DBN1, LGALS1, PAMR1, EIF2AK4, FBXL7,
TNFRSF10D, PRRX1, FAT1, FKBP10, TBX5, ANXA6, PCDHGA9, P3H3, SH3PXD2A, KIRREL1, CSDC2, EVC, ZCCHC24, CHN1, CDKN1A, LAMA4, CERCAM, FKBP9, CEND1, MAP4, SGCB, PHLDA1, MAGED1, SPATS2L, RIN1,
PRSS12, LRCH2, PCDHGB7, B3GNT9, EVA1B, AK5, PLOD1, CKAP4, ARMCX2, SEC31A, GPC6, SGCD, COL4A5, PGM3, KDELR3, TCF21, SERPINH1, GPR161, TNFRSF19, COL6A3, RAB23, ARSJ, SEMA3A, TCAF1, CALU,
NTF3, ARMCX1, TMTC1, PXDN, FN1, COL12A1, ULBP3, CDH13, MMP2, FOXL1, GABRB1, FKBP7, ZSCAN23, LAMB1, ZFTA, COL6A2, TPM4, SEC24D, SALL1, LARP6, ADAMTS6, INSYN2B, NCS1, P3H1, CDK15,
BDKRB2, COPB2, NLGN4Y, CLIP2, PSG5, PRSS35, COPZ2, ADAMTS7, RHBDF1, GALNT5, ARHGEF40, ANO10, BNC2, MRC2, FAM20C, HTR7, RP11-100G15.7, VAT1L, MTRNR2L4, ARSI, FOXF1, CLIP3, LDB1, ADAMTS2, C6orf120,
CUL7, FOXF2, HOXB3, IRS1, FSTL1, PCDHGC3, PRDM8, OLFML3, CEP170, SEPTIN8, SYDE1, ZC3H7B, CHRM2, NT5E, CLIC4, CHPF2, GREM1, AC011290.5, AP000619.6, CTHRC1, SEC61A1, SMAD5, EXT2, BACE1, RP11-231C18.3,
ANGPTL2, SLC39A13, OSR1, PLOD3, SNX19, SLC2A10, FNDC3A, ARSB, HDLBP, COPG1, COL1A2, MFGE8, SEC13, EVI5L, ADH5, VEGFC, DUSP7, ITGA5, ATP10D, DYNC1I2, BNC1, COL3A1, DCTN5, PCDHGA4, AL513122.1,
NES, PCBP4, NUDT11, SGIP1, FBN2, ALDH1L2, CORO2B, TBX3, SMPD1, RAB11FIP5, DNAJB5, FNDC4, BIVM-ERCC5, RGMB, AHRR, NID1, DACT1, COL17A1, PTK7, RCN1P2, HOXB6, PTPRK, FDX1P1, DCTN1, TP53BP1,
ELL2, PDZRN3, PRKG1, FST, PLPPR4, WLS, CHAC1, AC008522.1, MAGED2, PLK2, COL5A1, SRPX, SNX18, ABL1, GOPC, EPHB2, PCDHGA11, CALD1, CNRIP1, SEMA6D, SEC23A, CNTN3, SCARF2, VCAN, ADAMTS12,
RTL8B, POFUT2, SMTN, LAMC2, PRICKLE1, ADGRA3, FRMPD4, HCFC2, DSE, PGM5P4, TUBB6, ACO1, FLNC, LLGL1, CNTNAP1, WNT5B, SMPDL3A, HOXB4, DIP2C, EHD2, ROR2, EFS, TRAK2, FGFR1, CIBAR1

Transcription factor: SNAI2 (snail family transcriptional repressor 2)
